Organism: Canis lupus familiaris
Source: Gene Ontology annotations
Aspect: cellular component
Evidence codes: IEA electronic annotation

Genes annotated directly (2):
- PADI6 (peptidyl arginine deiminase 6): is active in, IEA
- SCAPER (S-phase cyclin A associated protein in the ER): located in, IEA

Further genes annotated to more specific terms (2):
- A0A8I3NCT1
- OOEP (oocyte expressed protein)

GO term: ooplasm
The cytoplasm of an ovum.
Identifier: GO:1990917
Parent terms: is a cytoplasm
Child terms with annotated genes: cytoplasmic lattice (3)
